# Oral Ulcer

Organism: Homo sapiens
Source: Harmonizome dataset CTD Gene-Disease Associations
Set type: disease
Association: gene-disease associations by manual literature curation
Measurement: association by literature curation

A stomatitis characterized by the repeated formation of benign and non-contagious mouth ulcers. (Human Disease Ontology, DOID_9663)

Genes (102):
- LEP (leptin)
- EDN1 (endothelin 1)
- TNF (tumor necrosis factor)
- IL4 (interleukin 4)
- IFNG (interferon gamma)
- ABCB1 (ATP binding cassette subfamily B member 1)
- IL6 (interleukin 6)
- VCAM1 (vascular cell adhesion molecule 1)
- TP53 (tumor protein p53)
- TGFB1 (transforming growth factor beta 1)
- BAX (BCL2 associated X, apoptosis regulator)
- FAS (Fas cell surface death receptor)
- IL2 (interleukin 2)
- VEGFA (vascular endothelial growth factor A)
- IGF1 (insulin like growth factor 1)
- MCL1 (MCL1 apoptosis regulator, BCL2 family member)
- PPARD (peroxisome proliferator activated receptor delta)
- CASP3 (caspase 3)
- ATF3 (activating transcription factor 3)
- CDK1 (cyclin dependent kinase 1)
- RRM2 (ribonucleotide reductase regulatory subunit M2)
- DNMT1 (DNA methyltransferase 1)
- F3 (coagulation factor III, tissue factor)
- COL4A4 (collagen type IV alpha 4 chain)
- GADD45A (growth arrest and DNA damage inducible alpha)
- NR3C1 (nuclear receptor subfamily 3 group C member 1)
- C3 (complement C3)
- COL1A2 (collagen type I alpha 2 chain)
- IL13 (interleukin 13)
- PRC1 (protein regulator of cytokinesis 1)
- HERPUD1 (homocysteine inducible ER protein with ubiquitin like domain 1)
- BCL2 (BCL2 apoptosis regulator)
- MPO (myeloperoxidase)
- CCN2 (cellular communication network factor 2)
- DDIT3 (DNA damage inducible transcript 3)
- IL1B (interleukin 1 beta)
- CDKN1A (cyclin dependent kinase inhibitor 1A)
- MDM2 (MDM2 proto-oncogene)
- CYP3A4 (cytochrome P450 family 3 subfamily A member 4)
- CCL2 (C-C motif chemokine ligand 2)
- CXCL8 (C-X-C motif chemokine ligand 8)
- UBE2C (ubiquitin conjugating enzyme E2 C)
- CCNA2 (cyclin A2)
- AURKB (aurora kinase B)
- BCL2L1 (BCL2 like 1)
- IL10 (interleukin 10)
- S100A9 (S100 calcium binding protein A9)
- BBC3 (BCL2 binding component 3)
- CAT (catalase)
- ALB (albumin)
- SRXN1 (sulfiredoxin 1)
- CCNB2 (cyclin B2)
- PLN (phospholamban)
- CDKN1B (cyclin dependent kinase inhibitor 1B)
- PHYH (phytanoyl-CoA 2-hydroxylase)
- SGK1 (serum/glucocorticoid regulated kinase 1)
- CALD1 (caldesmon 1)
- ABCC2 (ATP binding cassette subfamily C member 2)
- PTGIS (prostaglandin I2 synthase)
- RB1 (RB transcriptional corepressor 1)
- BTG2 (BTG anti-proliferation factor 2)
- BTG3 (BTG anti-proliferation factor 3)
- FBLN1 (fibulin 1)
- SRM (spermidine synthase)
- TIMP2 (TIMP metallopeptidase inhibitor 2)
- APP (amyloid beta precursor protein)
- UCP2 (uncoupling protein 2)
- MTR (5-methyltetrahydrofolate-homocysteine methyltransferase)
- SERPINE1 (serpin family E member 1)
- PARP1 (poly(ADP-ribose) polymerase 1)
- GNAI2 (G protein subunit alpha i2)
- EGR1 (early growth response 1)
- CP (ceruloplasmin)
- DUSP10 (dual specificity phosphatase 10)
- MVP (major vault protein)
- F2 (coagulation factor II, thrombin)
- RFC3 (replication factor C subunit 3)
- TYMS (thymidylate synthetase)
- RBL1 (RB transcriptional corepressor like 1)
- ECHS1 (enoyl-CoA hydratase, short chain 1)
- IGFBP3 (insulin like growth factor binding protein 3)
- PM20D2 (peptidase M20 domain containing 2)
- HSPD1 (heat shock protein family D (Hsp60) member 1)
- DBP (D-box binding PAR bZIP transcription factor)
- TTK (TTK protein kinase)
- AKT1 (AKT serine/threonine kinase 1)
- MAPK3 (mitogen-activated protein kinase 3)
- MKI67 (marker of proliferation Ki-67)
- CDKN2A (cyclin dependent kinase inhibitor 2A)
- KPNA2 (karyopherin subunit alpha 2)
- MAD2L1 (mitotic arrest deficient 2 like 1)
- CFD (complement factor D)
- ADA (adenosine deaminase)
- SESN1 (sestrin 1)
- ACHE (acetylcholinesterase (Yt blood group))
- FCGR2B (Fc gamma receptor IIb)
- TOP2A (DNA topoisomerase II alpha)
- H2AX (H2A.X variant histone)
- ABCC3 (ATP binding cassette subfamily C member 3)
- MAPK8 (mitogen-activated protein kinase 8)
- CLU (clusterin)
- FASLG (Fas ligand)

Link: http://ctdbase.org/detail.go?type=disease&acc=MESH:D019226
